Organism: Homo sapiens
Source: miEAA, miRTarBase mature

microRNAs (4):
hsa-miR-4668-5p hsa-miR-590-5p hsa-miR-3613-3p hsa-miR-21-5p

microRNA set: FGF12
